LIN28 inhibitor LI71
Homo sapiens, Probes & Drugs

Targets (5):
- GAA (alpha glucosidase): biochemical pActivity 4.3
- POLB (DNA polymerase beta): biochemical pActivity 4.85
- TGR: biochemical pActivity 5.15
- LIN28A (lin-28 RNA binding posttranscriptional regulator A): biochemical pActivity 5.16
- MAPT (microtubule associated protein tau): biochemical pActivity 4.62
